negative regulation of sodium ion transport
Macaca mulatta, Gene Ontology annotations

Any process that decreases the frequency, rate or extent of the directed movement of sodium ions (Na+) into, out of or within a cell, or between cells, by means of some agent such as a transporter or pore.

Identifier: GO:0010766
Parent terms: is a regulation of sodium ion transport; is a negative regulation of monoatomic ion transport
Regulates: negatively regulates sodium ion transport
Child terms with annotated genes: negative regulation of sodium ion transmembrane transport (5)
Aspect: biological process
Evidence codes: IBA biological aspect of ancestor; IEA electronic annotation

Genes annotated directly (2):
- NEDD4 (NEDD4 E3 ubiquitin protein ligase): involved in, IEA
- NEDD4L (NEDD4 like E3 ubiquitin protein ligase): involved in, IEA

Genes annotated directly: involved in, IBA (4):
WNK2 WNK1 WNK4 WNK3

Further genes annotated to more specific terms (4):
- STK39 (serine/threonine kinase 39)
- OSR1 (odd-skipped related transcription factor 1)
- PCSK9 (proprotein convertase subtilisin/kexin type 9)
- COMMD1 (copper metabolism domain containing 1)
